intrinsic asthma
Mus musculus, Alliance of Genome Resources disease annotations

A chronic asthma that is triggered by factors not attributable to allergies.

Identifier: DOID:9360
Synonyms: non-atopic asthma
Parent terms: is a chronic asthma
Child terms with annotated genes: environmentally induced asthma (19); exercise-induced bronchoconstriction (4); aspirin-induced respiratory disease (26)
Evidence codes: IEA electronic annotation

Associated genes (4):
- Chit1 (chitinase 1): marker via orthology, IEA based on CHIT1 (Hsa)
- Dennd1b (DENN domain containing 1B): implicated via orthology, IEA based on DENND1B (Hsa)
- Pcdh1 (protocadherin 1): implicated via orthology, IEA based on PCDH1 (Hsa)
- Pkdcc (protein kinase domain containing, cytoplasmic): implicated via orthology, IEA based on PKDCC (Hsa)

Further genes annotated to more specific terms (47):
- Nos2 (nitric oxide synthase 2, inducible)
- H2-M2 (histocompatibility 2, M region locus 2)
- Ptger2 (prostaglandin E receptor 2 (subtype EP2))
- H2-Q1 (histocompatibility 2, Q region locus 1)
- Tap2 (transporter 2, ATP-binding cassette, sub-family B (MDR/TAP))
- Ccr3 (C-C motif chemokine receptor 3)
- H2-Q10 (histocompatibility 2, Q region locus 10)
- Spink5 (serine peptidase inhibitor, Kazal type 5)
- Ptger3 (prostaglandin E receptor 3 (subtype EP3))
- H2-K1 (histocompatibility 2, K1, K region)
- Ccl5 (C-C motif chemokine ligand 5)
- Cysltr1 (cysteinyl leukotriene receptor 1)
- Ptgdr (prostaglandin D receptor)
- Cacng6 (calcium channel, voltage-dependent, gamma subunit 6)
- Il4 (interleukin 4)
- Ltc4s (leukotriene C4 synthase)
- Ptgfr (prostaglandin F receptor)
- Cysltr2 (cysteinyl leukotriene receptor 2)
- Ptger4 (prostaglandin E receptor 4 (subtype EP4))
- Ptgdr2 (prostaglandin D2 receptor 2)
- Ctnna3 (catenin alpha 3)
- H2-T23 (histocompatibility 2, T region locus 23)
- Gc (vitamin D binding protein)
- Hspa1b (heat shock protein family A (Hsp70) member 1B)
- Fancc (Fanconi anemia, complementation group C)
- H2-Oa (histocompatibility 2, O region alpha locus)
- Tbx21 (T-box 21)
- H2-Q7 (histocompatibility 2, Q region locus 7)
- H2-Q6 (histocompatibility 2, Q region locus 6)
- H2-Ab1 (histocompatibility 2, class II antigen A, beta 1)
- H2-M3 (histocompatibility 2, M region locus 3)
- H2-M10.2 (histocompatibility 2, M region locus 10.2)
- H2-L (histocompatibility 2, D region locus L)
- H2-Eb2 (histocompatibility 2, class II antigen E beta2)
- H2-D1 (histocompatibility 2, D region locus 1)
- H2-Eb1 (histocompatibility 2, class II antigen E beta)
- H2-Q2 (histocompatibility 2, Q region locus 2)
- Ptgir (prostaglandin I receptor (IP))
- Tacr1 (tachykinin receptor 1)
- H2-Aa (histocompatibility 2, class II antigen A, alpha)
- Alox5 (arachidonate 5-lipoxygenase)
- Ptgs2 (prostaglandin-endoperoxide synthase 2)
- H2-M10.4 (histocompatibility 2, M region locus 10.4)
- H2-Q4 (histocompatibility 2, Q region locus 4)
- H2-Q8 (histocompatibility 2, Q region locus 8)
- H2-M10.1 (histocompatibility 2, M region locus 10.1)
- Tbxa2r (thromboxane A2 receptor)
